GO term: mannan binding
Species: Mus musculus
Database: Gene Ontology annotations
Description: Binding to mannan.
Identifier: GO:2001065
Parent terms: is a polysaccharide binding
Aspect: molecular function
Evidence codes: IEA electronic annotation; ISO sequence orthology

Genes annotated directly (3):
- Fcna (ficolin A): enables, ISO
- Fcnb (ficolin B): enables, ISO
- Reg4 (regenerating islet-derived family, member 4): enables, IEA; ISO
